negative regulation of fibroblast apoptotic process
Canis lupus familiaris, Gene Ontology annotations

Any process that stops, prevents or reduces the frequency, rate or extent of fibroblast apoptotic process.

Identifier: GO:2000270
Parent terms: is a negative regulation of apoptotic process; is a regulation of fibroblast apoptotic process
Regulates: negatively regulates fibroblast apoptotic process
Aspect: biological process
Evidence codes: IEA electronic annotation

Genes annotated directly (2):
- GAS6 (growth arrest specific 6): involved in, IEA
- SFRP1 (secreted frizzled related protein 1): involved in, IEA
